Transcription factor: Irf8 (interferon regulatory factor 8)
Species: Mus musculus
Database: TFLink, small-scale evidence

Targets (24):
- Cflar (CASP8 and FADD-like apoptosis regulator): chromatin immunoprecipitation assay, inferred by curator [GTRD, TRRUST]; PMID 29087512, 27924024, 19155307
- Nanos2 (nanos C2HC-type zinc finger 2): inferred by curator [TRRUST]; PMID 29087512, 12429737
- Slc11a1 (solute carrier family 11 (proton-coupled divalent metal ion transporters), member 1): chromatin immunoprecipitation assay, inferred by curator [GTRD, TRRUST]; PMID 29087512, 27924024, 12904288, 18045875
- Tnf (tumor necrosis factor): chromatin immunoprecipitation assay, inferred by curator [GTRD, TRRUST]; PMID 29087512, 27924024, 18802049
- Il27 (interleukin 27): chromatin immunoprecipitation assay, inferred by curator [GTRD, TRRUST]; PMID 27924024, 29087512, 20435892
- Abl1 (Abl proto-oncogene 1, non-receptor tyrosine kinase): chromatin immunoprecipitation assay, inferred by curator [GTRD, TRRUST]; PMID 12933588, 29087512, 27924024
- Tlr12 (toll-like receptor 12): chromatin immunoprecipitation assay, inferred by curator [GTRD, TRRUST]; PMID 27924024, 29087512, 19801549
- Gas2 (growth arrest specific 2): chromatin immunoprecipitation assay, inferred by curator [GTRD, TRRUST]; PMID 29087512, 20679491, 27924024
- Tlr11 (toll-like receptor 11): chromatin immunoprecipitation assay, inferred by curator [GTRD, TRRUST]; PMID 27924024, 29087512, 19801549
- C1qb (complement component 1, q subcomponent, beta polypeptide): chromatin immunoprecipitation assay, inferred by curator [GTRD, TRRUST]; PMID 21862594, 29087512, 27924024
- Ccl5 (C-C motif chemokine ligand 5): chromatin immunoprecipitation assay, inferred by curator [GTRD, TRRUST]; PMID 27924024, 29087512, 16707500
- Cd8a (CD8 subunit alpha): chromatin immunoprecipitation assay, inferred by curator [GTRD, TRRUST]; PMID 12393459, 29087512, 27924024
- Ifng (interferon gamma): chromatin immunoprecipitation assay, inferred by curator [GTRD, TRRUST]; PMID 29087512, 27924024, 18802049
- Nf1 (neurofibromin 1): chromatin immunoprecipitation assay, inferred by curator [GTRD, TRRUST]; PMID 15371411, 29087512, 27924024, 16914719
- Bcr (BCR activator of RhoGEF and GTPase): chromatin immunoprecipitation assay, inferred by curator [GTRD, TRRUST]; PMID 12933588, 29087512, 27924024
- Dab2 (disabled 2, mitogen-responsive phosphoprotein): inferred by curator [TRRUST]; PMID 29087512, 11823414
- Cdkn2b (cyclin dependent kinase inhibitor 2B): chromatin immunoprecipitation assay, inferred by curator [GTRD, TRRUST]; PMID 14976051, 29087512, 27924024
- Fancc (Fanconi anemia, complementation group C): chromatin immunoprecipitation assay, inferred by curator [GTRD, TRRUST]; PMID 23925293, 29087512, 27924024
- Il12a (interleukin 12a): chromatin immunoprecipitation assay, inferred by curator [GTRD, TRRUST]; PMID 15489234, 29087512, 27924024
- Nos2 (nitric oxide synthase 2, inducible): chromatin immunoprecipitation assay, inferred by curator [GTRD, TRRUST]; PMID 29087512, 27924024, 12429737
- Spi1 (Spi-1 proto-oncogene): chromatin immunoprecipitation assay, inferred by curator [GTRD, TRRUST]; PMID 10453013, 29087512, 27924024
- Il1b (interleukin 1 beta): chromatin immunoprecipitation assay, inferred by curator [GTRD, TRRUST]; PMID 10453013, 29087512, 27924024
- Il12b (interleukin 12b): chromatin immunoprecipitation assay, inferred by curator [GTRD, TRRUST]; PMID 10861061, 12417340, 17289816, 12393459, 12876285, 15837792 and 3 more
- Jak1 (Janus kinase 1): inferred by curator [TRRUST]; PMID 17878376, 29087512
